facial nerve development
Rattus norvegicus, Gene Ontology annotations

The process whose specific outcome is the progression of the facial nerve over time, from its formation to the mature structure. This sensory and motor nerve supplies the muscles of facial expression and the expression and taste at the anterior two-thirds of the tongue. The principal branches are the superficial ophthalmic, buccal, palatine and hyomandibular. The main trunk synapses within pterygopalatine ganglion in the parotid gland and this ganglion then gives off nerve branches which supply the lacrimal gland and the mucous secreting glands of the nasal and oral cavities.

Identifier: GO:0021561
Synonyms: cranial nerve 7 development; cranial nerve VII development
Parent terms: is a cranial nerve development; part of preganglionic parasympathetic fiber development
Child terms with annotated genes: facial nerve morphogenesis (12)
Aspect: biological process
Evidence codes: IEP expression pattern

Genes annotated directly (1):
- Smo (smoothened, frizzled class receptor): involved in, IEP PMID:15356205

Further genes annotated to more specific terms (12):
- Adarb1 (adenosine deaminase, RNA-specific, B1)
- Sema3f (semaphorin 3F)
- Hoxb1 (homeo box B1)
- Hoxb2 (homeobox B2)
- Sema3a (semaphorin 3A)
- Hoxa1 (homeobox A1)
- Nrp1 (neuropilin 1)
- Plxna3 (plexin A3)
- Plxna4 (plexin A4)
- Six1 (SIX homeobox 1)
- Egr2 (early growth response 2)
- Nrp2 (neuropilin 2)
